Organism: Arabidopsis thaliana
Source: Gene Ontology annotations
Aspect: biological process
Evidence codes: IMP mutant phenotype

Genes annotated directly (2):
- AFO (Plant-specific transcription factor YABBY family protein): acts upstream of or within, IMP PMID:20584289
- BOB1 (HSP20-like chaperones superfamily protein): acts upstream of or within, IMP PMID:19571304

GO term: inflorescence meristem growth
The increase in size or mass of an inflorescence meristem, a population of undifferentiated cells in a plant shoot which produces small leaves and then floral meristems, which will give rise to flowers.
Identifier: GO:0010450
Parent terms: is a developmental process involved in reproduction; is a meristem growth; part of inflorescence development
